GO term: nuclear migration involved in conjugation with cellular fusion
Species: Nakaseomyces glabratus CBS 138
Database: Gene Ontology annotations
Description: The microtubule-based movement of nuclei towards one another as a prelude to karyogamy in organisms undergoing conjugation with cellular fusion.
Identifier: GO:0000743
Synonyms: nuclear congression
Parent terms: is a nuclear migration along microtubule; part of conjugation with cellular fusion
Aspect: biological process
Evidence codes: IEA electronic annotation

Genes annotated directly (1):
- CAGL0H09438g: acts upstream of or within, IEA
